Compounds and their targets, Probes & Drugs
Organism: Homo sapiens
Each line gives the genes, then the name.

CTNNB1 (cellular pActivity 6.23); TCF4 (cellular pActivity 6.23) -> MSAB
CTNNB1 (cellular pActivity 6.24); TCF7L2 (cellular pActivity 6.24) -> PD146106
CTNNB1 (cellular pActivity 6.28); TCF4 (cellular pActivity 6.28) -> PD128007
CTNNB1 (cellular pActivity 6.28); TCF7L2 (cellular pActivity 6.28) -> PD146415
CTNNB1 (cellular pActivity 6.28); TCF7L2 (cellular pActivity 6.28) -> PD146451
CTNNB1 (cellular pActivity 6.28); TCF7L2 (cellular pActivity 6.28) -> PD147430
CTNNB1 (cellular pActivity 6.3); TCF7L2 (cellular pActivity 6.3) -> PD146482
CTNNB1 (cellular pActivity 6.35); TCF7L2 (cellular pActivity 6.35) -> PD145960
CTNNB1 (cellular pActivity 6.35); TCF7L2 (cellular pActivity 6.35) -> PD146419
CTNNB1 (cellular pActivity 6.37); TCF7L2 (cellular pActivity 6.37) -> PD146996
CTNNB1 (cellular pActivity 6.39); TCF7L2 (cellular pActivity 6.39) -> PD146323
CTNNB1 (cellular pActivity 6.41); TCF7L2 (cellular pActivity 6.41) -> PD145484
CTNNB1 (cellular pActivity 6.41); TCF7L2 (cellular pActivity 6.41) -> PD146045
CTNNB1 (cellular pActivity 6.42); TCF7L2 (cellular pActivity 6.42) -> PD146094
CTNNB1 (cellular pActivity 6.49); TCF7L2 (cellular pActivity 6.49) -> PD147201
CTNNB1 (cellular pActivity 6.5); TCF7L2 (cellular pActivity 6.5) -> PD145704
CTNNB1 (cellular pActivity 6.5); TCF7L2 (cellular pActivity 6.5) -> PD146212
CTNNB1 (cellular pActivity 6.89); TCF7L2 (cellular pActivity 6.89) -> PD146674
CTNNBIP1 (biochemical pActivity 5.15) -> ICG-001
CTPS2 (inhibitor; biochemical pActivity 7.74); CTPS1 (inhibitor; biochemical pActivity 7.49) -> CTP Synthetase-IN-1
CTRB1 (inhibitor; biochemical pActivity 8.28) -> beta ph61
CTRC (biochemical pActivity 4.6); AMPC (biochemical pActivity 4.3); MPL (cellular pActivity 6.7) -> Calcon
CTRC (biochemical pActivity 5.08); PCP (inhibitor; covalent); CBP2 (inhibitor; covalent) -> Chymostatin
CTRC (biochemical pActivity 5.33); ELANE (biochemical pActivity 6.64) -> PD178065
CTRC (biochemical pActivity 8.03); CMA1 (inhibitor; biochemical pActivity 7.88) -> Chymostatin
CTSA (inhibitor; biochemical pActivity 7.04) -> example 166  [WO2014154727]
CTSA (inhibitor; biochemical pActivity 7.42; cellular pActivity 7.42); CYP3A4 (biochemical pActivity 7.42) -> PMID22861813C8a
CTSA (inhibitor; covalent) -> PD194345
CTSB (biochemical pActivity 4.08) -> KAT8-IN-1
CTSB (biochemical pActivity 4.17) -> CA-074 methyl ester
CTSB (biochemical pActivity 4.24); TDP1 (biochemical pActivity 4.35); CTSL (biochemical pActivity 4.52) -> ECHINATIN
CTSB (biochemical pActivity 4.41); CTSS (biochemical pActivity 8.0); CTSL (biochemical pActivity 4.47) -> PD083187
CTSB (biochemical pActivity 4.42); CTSL (biochemical pActivity 4.8); CTSS (biochemical pActivity 8.4) -> PD081686
CTSB (biochemical pActivity 4.47); AR (biochemical pActivity 8.6; cellular pActivity 7.39) -> PD233074
CTSB (biochemical pActivity 4.47); CTSS (biochemical pActivity 7.12) -> PD138326
CTSB (biochemical pActivity 4.5); CTSL (biochemical pActivity 5.05); CTSK (biochemical pActivity 7.29) -> (S)-tert-butyl 1-oxohexan-2-ylcarbamate
CTSB (biochemical pActivity 4.5); CTSL (biochemical pActivity 5.96); CTSS (biochemical pActivity 6.43) -> PD168989
CTSB (biochemical pActivity 4.54); PSMB5 (biochemical pActivity 8.6); CTSS (biochemical pActivity 4.44) -> PD081684
CTSB (biochemical pActivity 4.57); PSMB5 (biochemical pActivity 6.34); CTSS (biochemical pActivity 5.05) -> Cbz-Ile-Phe-Ala-LeuVSMe
CTSB (biochemical pActivity 4.64); CTSL (biochemical pActivity 4.6); CTSS (biochemical pActivity 8.22) -> PD082893
